# METOLAZONE

Organism: Homo sapiens
Source: Probes & Drugs

Targets (19):
- CA6 (carbonic anhydrase 6): biochemical pActivity 5.77
- CA9 (carbonic anhydrase 9): biochemical pActivity 6.49
- CA14 (carbonic anhydrase 14): biochemical pActivity 5.27
- CYP3A4 (cytochrome P450 family 3 subfamily A member 4): biochemical pActivity 4.65
- CA12 (carbonic anhydrase 12): biochemical pActivity 8.27
- CA1 (carbonic anhydrase 1): biochemical pActivity 4.27
- CA13 (carbonic anhydrase 13): biochemical pActivity 7.82
- HPGD (15-hydroxyprostaglandin dehydrogenase): biochemical pActivity 4.78
- CA4 (carbonic anhydrase 4): biochemical pActivity 6.67
- PMP22 (peripheral myelin protein 22): biochemical pActivity 4.37
- CA2 (carbonic anhydrase 2): biochemical pActivity 5.62
- HSD17B10 (hydroxysteroid 17-beta dehydrogenase 10): biochemical pActivity 4.55
- CA5A (carbonic anhydrase 5A): biochemical pActivity 6.12
- CA7 (carbonic anhydrase 7): biochemical pActivity 8.68
- KDM4E (lysine demethylase 4E): biochemical pActivity 4.5
- CA5B (carbonic anhydrase 5B): biochemical pActivity 6.51
- SLC12A3 (solute carrier family 12 member 3): inhibitor; drug target
- ALDH1A1 (aldehyde dehydrogenase 1 family member A1): biochemical pActivity 4.53
- NFKB1 (nuclear factor kappa B subunit 1): biochemical pActivity 4.85
